Organism: Rattus norvegicus
Source: Gene Ontology annotations
Aspect: biological process
Evidence codes: IDA direct assay; IEA electronic annotation; IMP mutant phenotype; ISO sequence orthology

Genes annotated directly (4):
- Ano6 (anoctamin 6): involved in, IMP PMID:23872594
- Nppa (natriuretic peptide A): involved in, IDA (occurs in cardiocyte) PMID:8301666; IEA; ISO
- Kcnip2 (potassium voltage-gated channel interacting protein 2): involved in, IEA; ISO
- Mir21 (microRNA 21): involved in, ISO

GO term: positive regulation of potassium ion export across plasma membrane
Any process that activates or increases the frequency, rate or extent of potassium ion export across the plasma membrane.
Identifier: GO:1903766
Synonyms: up regulation of potassium ion export across plasma membrane; up-regulation of potassium ion export across plasma membrane; upregulation of potassium ion export across plasma membrane
Parent terms: is a positive regulation of potassium ion transmembrane transport; is a regulation of potassium ion export across plasma membrane
Regulates: positively regulates potassium ion export across plasma membrane
